Organism: Homo sapiens
Source: Harmonizome
Statements describing functions of genes distilled from biomedical publications

CD209, CDKN1A (sw1116)
LAMTOR1, PRKCB, PRKCD (lamtor1; late endosomal/lysosomal adaptor, MAPK and MTOR activator 1.  (NCBI Entrez Gene Database, 55004))
ACHE, ADRA2A, APOE, APP, S100B, SLC1A3 (astrocytosis; Proliferation of astrocytes in the area of a lesion of the central nervous system. (Human Phenotype Ontology, HP_0002446))
GSTP1, PRDX6 (pigst)
TAP1, TAP2 (ppct1625)
MELTF, PHF1, PHF19 (mtf2; metal response element binding transcription factor 2.  (NCBI Entrez Gene Database, 22823))
MIR106B, MIR17 (mir17106b)
STT3A, STT3B (stt3b; STT3B, subunit of the oligosaccharyltransferase complex (catalytic). The protein encoded by this gene is a catalytic subunit of a protein complex that transfers oligosaccharides onto asparagine residues. Defects in this gene are a cause of congenital disorder of glycosylation Ix (CDG1X). [provided by RefSeq, Jun 2014] (NCBI Entrez Gene Database, 201595))
KCNJ3, SNX27 (kir3)
OSTF1, RPS6KA1, RPS6KA3 (sh3p2)
ITGA3, MBNL1 (mlp1)
FBN1, FBN2 (acromicric)
ATG101, ATG13, ULK1 (atg1)
EWSR1, TTR, WT1 (equina)
MAPK1, MAPK3, MAPK8 (pokeweed)
GPX3, TERT (cri)
ERG, TMPRSS2 (glomeruloid)
FAM20C, FGF23 (hyperphosphaturia; An increased excretion of phosphates in the urine. (Human Phenotype Ontology, HP_0003109))
MIR517A, MIR517C, MIR520G, PTK2B (mir517c)
ERP29, MAPK14, PLAC1, RAPGEF1, XBP1 (bt549)
GJA1, TJP1 (connexon)
MIR9-1, MIR93, PRTG (mirna9)
DSG1, DSG3 (fogo)
FILIP1, FILIP1L, HSF1 (filip1l)
NFKB1, STAT3 (turmeric)
NOS3, SELENOW, SLC22A4, SOD2 (mehg)
DUSP6, EIF6, NPM1, TUBB (pyst1)
CCL24, CCL26 (rolipram)
MIR146A, MIR147B (mir147b)
APOB, EGFR (edematous)

Collection: GeneRIF Biological Term Annotations
